Gene set: BTO:0004410 (part 3 of 3)
Species: Homo sapiens
Database: Enrichr library Jensen TISSUES
Set type: genes or proteins expressed in a tissue or cell type
Resource: http://tissues.jensenlab.org/

Genes, continued:
PYCARD, PYCR1, PYCR2, PYCR3, PYDC1, PYGB, PYGL, PYGM, PYGO2, PYHIN1, PYM1, PYROXD1, PYROXD2, PZP, QARS, QDPR, QKI, QNG1, QPCTL, QRICH1, QRICH2, QRSL1, QSOX2, QTRT1, QTRT2,
R3HCC1L, R3HDM1, R3HDM4, RAB10, RAB11A, RAB11B, RAB11FIP1, RAB11FIP2, RAB11FIP3, RAB11FIP4, RAB11FIP5, RAB12, RAB13, RAB14, RAB15, RAB18, RAB19, RAB1A, RAB1B, RAB21, RAB22A, RAB23, RAB24, RAB25, RAB26,
RAB27A, RAB27B, RAB28, RAB29, RAB2A, RAB2B, RAB30, RAB31, RAB32, RAB33A, RAB33B, RAB34, RAB35, RAB37, RAB38, RAB39A, RAB39B, RAB3A, RAB3B, RAB3C, RAB3D, RAB3GAP1, RAB3GAP2, RAB3IP, RAB41,
RAB43, RAB4A, RAB4B, RAB4BP, RAB5A, RAB5B, RAB5C, RAB6A, RAB6B, RAB6C, RAB7A, RAB8A, RAB8B, RAB9A, RAB9B, RABAC1, RABEP1, RABEP2, RABEPK, RABGAP1, RABGAP1L, RABGGTA, RABGGTB, RABIF, RABL2A,
RABL2B, RABL3, RABL6, RAC1, RAC2, RAC3, RACK1, RAD1, RAD17, RAD18, RAD21, RAD21L1, RAD23A, RAD23B, RAD50, RAD51B, RAD54L2, RAD9A, RAE1, RAF1, RAI1, RAI14, RALA, RALB, RALBP1,
RALGAPA1, RALGAPA2, RALGAPB, RALGPS2, RALY, RALYL, RAMAC, RAN, RANBP1, RANBP10, RANBP2, RANBP3, RANBP6, RANBP9, RANGAP1, RANGRF, RAP1A, RAP1B, RAP1GAP, RAP1GAP2, RAP1GDS1, RAP2A, RAP2B, RAP2C, RAPGEF1,
RAPGEF2, RAPGEF3, RAPH1, RARA, RARB, RARG, RARS1, RARS2, RASA1, RASA2, RASA3, RASAL1, RASAL2, RASAL3, RASGRF1, RASGRF2, RASGRP1, RASGRP2, RASL10B, RASSF1, RASSF2, RASSF3, RASSF4, RASSF5, RASSF7,
RAVER1, RB1, RB1CC1, RBAK, RBBP4, RBBP5, RBBP6, RBBP7, RBBP9, RBCK1, RBIS, RBKS, RBL2, RBM10, RBM12, RBM12B, RBM14, RBM15, RBM15B, RBM17, RBM19, RBM20, RBM22, RBM23, RBM24,
RBM25, RBM26, RBM27, RBM28, RBM3, RBM33, RBM34, RBM38, RBM39, RBM41, RBM42, RBM43, RBM45, RBM4B, RBM5, RBM6, RBM7, RBM8A, RBMS1, RBMS2, RBMS3, RBMX, RBMX2, RBMXL1, RBMXL2,
RBMXL3, RBP3, RBPJ, RBSN, RC3H1, RC3H2, RCAN3, RCBTB1, RCBTB2, RCC1, RCC1L, RCC2, RCCD1, RCE1, RCL1, RCN1, RCN2, RCOR1, RCOR3, RCSD1, RDH10, RDH11, RDH12, RDH13, RDH14,
RDX, RECK, RECQL, RECQL5, REEP3, REEP4, REEP5, REL, RELA, RELB, RELN, RELT, RENBP, REPIN1, REPS1, REPS2, RER1, RERE, RESF1, REST, RETREG2, RETREG3, RETSAT, REV1, REV3L,
REXO1, REXO2, REXO4, RFC1, RFC2, RFC3, RFC4, RFC5, RFFL, RFK, RFLNB, RFT1, RFTN1, RFX1, RFX3, RFX5, RFXANK, RFXAP, RGL2, RGPD1, RGPD2, RGPD4, RGPD5, RGPD6, RGPD8,
RGS1, RGS10, RGS11, RGS14, RGS16, RGS17, RGS18, RGS19, RGS20, RGS3, RGS8, RHBDD1, RHBDF1, RHEB, RHOA, RHOB, RHOBTB1, RHOBTB2, RHOBTB3, RHOC, RHOF, RHOG, RHOH, RHOJ, RHOQ,
RHOT1, RHOT2, RHOU, RHOV, RIBC1, RIBC2, RIC1, RIC8A, RIC8B, RICTOR, RIDA, RIF1, RIGI, RILPL1, RILPL2, RIMBP3, RIMBP3B, RIMBP3C, RIMOC1, RIMS2, RIN1, RIN2, RIN3, RING1, RINL,
RINT1, RIOK1, RIOK2, RIOK3, RIOX2, RIPK1, RIPK2, RIPK3, RIPOR1, RIPOR2, RIT1, RIT2, RLF, RLIG1, RMC1, RMDN1, RMDN2, RMDN3, RMND1, RMND5A, RMP64, RNASE2, RNASE3, RNASE6, RNASEH1,
RNASEH2A, RNASEH2B, RNASEH2C, RNASEK-C17orf49, RNASEL, RNF10, RNF103, RNF11, RNF113A, RNF113B, RNF114, RNF115, RNF121, RNF123, RNF126, RNF13, RNF130, RNF14, RNF144A, RNF146, RNF157, RNF166, RNF168, RNF169, RNF17,
RNF170, RNF181, RNF185, RNF2, RNF20, RNF207, RNF213, RNF214, RNF216, RNF220, RNF25, RNF26, RNF31, RNF34, RNF40, RNF41, RNF44, RNF5, RNF7, RNF8, RNFT1, RNGTT, RNH1, RNMT, RNPC3,
RNPEP, RNPEPL1, RNPS1, RO60, ROBO1, ROCK1, ROCK2, ROMO1, RORB, ROS1, RP1-241P17, RP2, RP9, RPA1, RPA2, RPA3, RPAIN, RPAP1, RPAP2, RPAP3, RPE, RPF1, RPF2, RPGRIP1, RPGRIP1L,
RPH3AL, RPIA, RPL10, RPL10A, RPL10L, RPL11, RPL12, RPL13, RPL13A, RPL14, RPL15, RPL17-C18orf32, RPL18, RPL18A, RPL19, RPL21, RPL22, RPL23, RPL23A, RPL24, RPL26, RPL26L1, RPL27, RPL27A, RPL28,
RPL29, RPL3, RPL30, RPL31, RPL32, RPL34, RPL35, RPL35A, RPL36, RPL36A, RPL36AL, RPL37, RPL37A, RPL38, RPL39, RPL3L, RPL4, RPL5, RPL6, RPL7, RPL7A, RPL7L1, RPL8, RPL9, RPLP0,
RPLP1, RPLP2, RPN1, RPN2, RPP14, RPP25, RPP25L, RPP30, RPP38, RPP40, RPRD1A, RPRD1B, RPRD2, RPS10, RPS11, RPS12, RPS13, RPS14, RPS15, RPS15A, RPS16, RPS17, RPS18, RPS19, RPS19BP1,
RPS2, RPS20, RPS21, RPS23, RPS24, RPS25, RPS26, RPS27, RPS27A, RPS27L, RPS28, RPS29, RPS3, RPS3A, RPS4X, RPS4Y1, RPS4Y2, RPS5, RPS6, RPS6KA1, RPS6KA2, RPS6KA3, RPS6KA4, RPS6KA5, RPS6KA6,
RPS6KB1, RPS6KB2, RPS6KC1, RPS7, RPS8, RPS9, RPSA, RPSA2, RPTOR, RPUSD2, RPUSD3, RPUSD4, RRAD, RRAGA, RRAGB, RRAGC, RRAGD, RRAS, RRAS2, RRBP1, RREB1, RRM1, RRM2, RRM2B, RRN3,
RRP1, RRP12, RRP15, RRP1B, RRP36, RRP7A, RRP8, RRP9, RRS1, RSAD1, RSBN1, RSBN1L, RSF1, RSL1D1, RSL24D1, RSPRY1, RSRC1, RSRC2, RSU1, RTCA, RTCB, RTEL1-TNFRSF6B, RTF1, RTF2, RTKN,
RTN1, RTN3, RTN4, RTN4IP1, RTP4, RTRAF, RTTN, RUBCN, RUFY1, RUFY2, RUFY3, RUNX1, RUNX2, RUNX3, RUSC2, RUSF1, RUVBL1, RUVBL2, RWDD1, RWDD4, RXFP3, RXRB, RYBP, RYR1, RYR2,
S100A10, S100A11, S100A12, S100A14, S100A16, S100A2, S100A3, S100A4, S100A6, S100A7, S100A8, S100A9, S100B, S100P, S100PBP, S1PR4, S1PR5, SAAL1, SACK1D, SACK1F, SACM1L, SACS, SAE1, SAFB, SAFB2,
SAG, SAMD1, SAMD3, SAMD4B, SAMD9, SAMD9L, SAMHD1, SAMM50, SAMSN1, SAP130, SAP18, SAP30BP, SAP30L, SAPCD2, SAR1A, SAR1B, SARAF, SARDH, SARM1, SARNP, SARS1, SARS2, SART1, SART3, SASH1,
SASH3, SATB1, SATB2, SAV1, SAXO6, SBDS, SBF1, SBF2, SBNO1, SBNO2, SCAF1, SCAF11, SCAF4, SCAF8, SCAI, SCAMP2, SCAMP3, SCAMP4, SCAND3, SCAPER, SCARA5, SCARB2, SCARF2, SCCPDH, SCD,
SCEL, SCFD1, SCFD2, SCG5, SCGB1D2, SCGB2A2, SCIMP, SCIN, SCLY, SCMH1, SCML2, SCML4, SCN2B, SCO1, SCO2, SCP2, SCP2D1, SCPEP1, SCRIB, SCRN1, SCRN2, SCRN3, SCYL1, SCYL2, SCYL3,
SDAD1, SDCBP, SDE2, SDF2, SDF2L1, SDHA, SDHAF1, SDHB, SDHC, SDHD, SDK2, SDR39U1, SDR9C7, SDSL, SEC11A, SEC11C, SEC13, SEC14L2, SEC14L6, SEC16A, SEC22A, SEC23A, SEC23B, SEC23IP, SEC24A,
SEC24B, SEC24C, SEC24D, SEC31A, SEC31B, SEC61A1, SEC61A2, SEC61B, SEC61G, SEC62, SEC63, SECISBP2, SECISBP2L, SEH1L, SEL1L, SELENOF, SELENOH, SELENOK, SELENON, SELENOO, SELENOS, SELENOW, SELL, SELP, SELPLG,
SEMA3D, SEMA4B, SEMA4D, SEMA4F, SEMA4G, SEMG1, SEMG2, SENP1, SENP3, SENP5, SENP6, SENP7, SEPHS1, SEPSECS, SEPTIN1, SEPTIN10, SEPTIN11, SEPTIN14, SEPTIN2, SEPTIN3, SEPTIN4, SEPTIN5, SEPTIN6, SEPTIN7, SEPTIN8,
SEPTIN9, SERAC1, SERBP1, SERF2, SERGEF, SERINC1, SERPINA1, SERPINB1, SERPINB10, SERPINB12, SERPINB2, SERPINB3, SERPINB4, SERPINB6, SERPINB7, SERPINB8, SERPINB9, SERPINF1, SERPINH1, SERPINI2, SESN1, SESN2, SESN3, SET, SETBP1,
SETD1A, SETD1B, SETD2, SETD3, SETDB1, SETMAR, SETX, SF1, SF3A1, SF3A2, SF3A3, SF3B1, SF3B2, SF3B3, SF3B4, SF3B5, SF3B6, SFMBT2, SFN, SFPQ, SFRP2, SFRP4, SFSWAP, SFT2D2, SFT2D3,
SFTPC, SFXN1, SFXN2, SFXN3, SFXN4, SFXN5, SGF29, SGK1, SGK2, SGPL1, SGPP1, SGSH, SGSM2, SGSM3, SGTA, SGTB, SH2B3, SH2D1A, SH2D1B, SH2D2A, SH2D3C, SH2D4B, SH3BGRL, SH3BGRL3, SH3BP1,
SH3BP2, SH3BP5, SH3BP5L, SH3D19, SH3GL1, SH3GL2, SH3GLB1, SH3GLB2, SH3KBP1, SH3RF2, SHANK1, SHARPIN, SHB, SHC1, SHC2, SHFL, SHKBP1, SHLD2, SHMT1, SHMT2, SHOC2, SHPK, SHPRH, SHQ1, SHROOM1,
SHROOM3, SHROOM4, SHTN1, SIAE, SIGIRR, SIGLEC7, SIGLEC9, SIGMAR1, SIK2, SIK3, SIKE1, SIN3A, SIN3B, SINHCAF, SIPA1, SIPA1L1, SIPA1L2, SIPA1L3, SIRAL1, SIRPA, SIRPB1, SIRPG, SIRT1, SIRT2, SIRT3,
SIRT5, SIRT6, SIRT7, SIT1, SIX4, SIX5, SKA3, SKAP1, SKAP2, SKI, SKIC2, SKIC3, SKIC8, SKP1, SLA, SLA2, SLAIN1, SLAIN2, SLAMF1, SLAMF6, SLAMF7, SLBP, SLC10A4, SLC12A2, SLC12A6,
SLC12A7, SLC12A9, SLC15A3, SLC15A4, SLC16A1, SLC16A3, SLC16A7, SLC16A8, SLC17A5, SLC18B1, SLC1A4, SLC1A5, SLC20A1, SLC20A2, SLC22A8, SLC25A1, SLC25A10, SLC25A11, SLC25A12, SLC25A13, SLC25A15, SLC25A18, SLC25A19, SLC25A20, SLC25A22,
SLC25A23, SLC25A24, SLC25A25, SLC25A29, SLC25A3, SLC25A30, SLC25A31, SLC25A32, SLC25A33, SLC25A36, SLC25A4, SLC25A40, SLC25A42, SLC25A46, SLC25A5, SLC25A51, SLC25A52, SLC25A53, SLC25A6, SLC27A1, SLC27A2, SLC27A3, SLC27A4, SLC27A6, SLC2A1,
SLC2A11, SLC2A14, SLC2A3, SLC30A5, SLC30A6, SLC30A7, SLC30A9, SLC31A1, SLC32A1, SLC33A1, SLC35A1, SLC35A2, SLC35A3, SLC35B2, SLC35C1, SLC35E1, SLC35E2A, SLC35E2B, SLC35F6, SLC35G1, SLC36A4, SLC38A1, SLC38A10, SLC39A10, SLC39A11,
SLC39A4, SLC39A7, SLC39A9, SLC3A2, SLC41A3, SLC43A3, SLC44A2, SLC4A1, SLC4A11, SLC4A1AP, SLC4A2, SLC4A4, SLC4A5, SLC50A1, SLC5A2, SLC66A2, SLC66A3, SLC67A1, SLC6A17, SLC75A1, SLC7A13, SLC7A5, SLC7A6, SLC8B1, SLC9A1,
SLC9A2, SLC9A4, SLC9A6, SLC9A9, SLC9B2, SLF2, SLFN11, SLFN12, SLFN12L, SLFN13, SLFN5, SLIRP, SLIT1, SLIT2, SLIT3, SLITRK1, SLITRK4, SLK, SLMAP, SLTM, SLU7, SLX4, SLX4IP, SLX9, SMAD1,
SMAD2, SMAD3, SMAD4, SMAD5, SMAD9, SMAP1, SMAP2, SMARCA1, SMARCA2, SMARCA4, SMARCA5, SMARCAD1, SMARCAL1, SMARCB1, SMARCC1, SMARCC2, SMARCD1, SMARCD2, SMARCD3, SMARCE1, SMC1A, SMC1B, SMC2, SMC3, SMC4,
SMC5, SMC6, SMCHD1, SMCO2, SMCR8, SMDT1, SMG1, SMG5, SMG6, SMG7, SMG8, SMG9, SMIM15, SMIM8, SMN1, SMN2, SMNDC1, SMPD1, SMPD2, SMPD4, SMS, SMU1, SMUG1, SMURF1, SMYD3,
SMYD5, SNAP23, SNAP29, SNAP91, SNAPC1, SNAPC4, SNAPIN, SNCA, SND1, SNF8, SNIP1, SNPH, SNRK, SNRNP200, SNRNP27, SNRNP40, SNRNP48, SNRNP70, SNRPA, SNRPA1, SNRPB, SNRPB2, SNRPC, SNRPD1, SNRPD2,
SNRPD3, SNRPE, SNRPF, SNRPG, SNRPN, SNTA1, SNTB1, SNTB2, SNU13, SNUPN, SNURF, SNW1, SNX1, SNX11, SNX12, SNX13, SNX15, SNX17, SNX18, SNX2, SNX20, SNX27, SNX29, SNX3, SNX30,
SNX32, SNX4, SNX5, SNX6, SNX8, SNX9, SOAT1, SOD1, SOD2, SON, SORBS2, SORBS3, SORCS1, SORCS2, SORCS3, SORD, SORL1, SORT1, SOS1, SOS2, SOWAHB, SOWAHD, SOX11, SOX7, SP1,
SP100, SP110, SP140, SP140L, SP2, SP3, SP4, SP5, SP6, SP7, SP8, SP9, SPACDR, SPAG16, SPAG17, SPAG7, SPAG8, SPAG9, SPARC, SPARCL1, SPART, SPAST, SPATA13, SPATA17, SPATA19,
SPATA20, SPATA21, SPATA2L, SPATA31E1, SPATA7, SPATA8, SPATS2, SPATS2L, SPC24, SPCS1, SPCS2, SPCS3, SPECC1, SPECC1L, SPEF2, SPEN, SPG11, SPG21, SPG7, SPHK1, SPICE1, SPIN1, SPIN3, SPINK2, SPIRE1,
SPIRE2, SPMAP2, SPN, SPNS1, SPO11, SPOCK2, SPOP, SPOPL, SPOUT1, SPRED1, SPRR1A, SPRR1B, SPRR2A, SPRR2B, SPRR2D, SPRR2E, SPRR2F, SPRR2G, SPRR3, SPRYD3, SPRYD4, SPRYD7, SPTA1, SPTAN1, SPTB,
SPTBN1, SPTBN2, SPTBN4, SPTBN5, SPTLC1, SPTLC2, SPTY2D1, SQOR, SQSTM1, SRA1, SRBD1, SRC, SRCAP, SRCIN1, SREBF1, SREBF2, SREK1, SREK1IP1, SRF, SRFBP1, SRGAP1, SRGAP2, SRGN, SRI, SRM,
SRP14, SRP19, SRP54, SRP68, SRP72, SRP9, SRPK1, SRPK2, SRPK3, SRPRA, SRPRB, SRRM1, SRRM2, SRRT, SRSF1, SRSF10, SRSF11, SRSF12, SRSF2, SRSF3, SRSF4, SRSF5, SRSF6, SRSF7, SRSF9,
SS18, SSB, SSBP1, SSBP2, SSBP3, SSBP4, SSH1, SSH2, SSH3, SSNA1, SSR1, SSR2, SSR3, SSR4, SSRP1, SSTR3, SSU72, ST13, ST3GAL1, ST3GAL6, ST6GAL1, ST6GAL2, ST7, ST7L, STAB1,
STAB2, STAC2, STAG1, STAG2, STAG3, STAM, STAM2, STAMBP, STAMBPL1, STARD10, STARD13, STARD3, STARD3NL, STARD7, STARD8, STAT1, STAT2, STAT3, STAT4, STAT5A, STAT5B, STAT6, STAU1, STAU2, STBD1,
STEEP1, STIM1, STIM2, STING1, STIP1, STK10, STK11, STK11IP, STK17A, STK17B, STK25, STK26, STK3, STK32C, STK36, STK38, STK38L, STK39, STK4, STKLD1, STMN1, STMN2, STMN4, STN1, STOM,
STOML2, STOML3, STPG4, STRAP, STRBP, STRIP1, STRIP2, STRN, STRN3, STRN4, STT3A, STT3B, STUB1, STX10, STX11, STX12, STX16, STX17, STX18, STX2, STX3, STX4, STX5, STX6, STX7,
STX8, STXBP1, STXBP2, STXBP3, STXBP5, STYX, STYXL2, SUB1, SUCLA2, SUCLG1, SUCLG2, SUDS3, SUGP1, SUGP2, SUGT1, SULF1, SULT1A1, SULT1A2, SULT1A4, SULT1B1, SUMF1, SUMF2, SUMO1, SUMO2, SUMO3,
SUMO4, SUN1, SUN2, SUPT16H, SUPT20H, SUPT3H, SUPT4H1, SUPT5H, SUPT6H, SUPT7L, SUPV3L1, SURF1, SURF2, SURF4, SURF6, SUSD3, SUZ12, SVEP1, SVIL, SVIP, SVOPL, SWAP70, SYAP1, SYCE2, SYCP1,
SYF2, SYK, SYMPK, SYNCRIP, SYNE1, SYNE2, SYNE3, SYNGAP1, SYNGR1, SYNGR2, SYNGR3, SYNJ1, SYNJ2, SYNJ2BP, SYNM, SYNPO2, SYNRG, SYPL1, SYTL1, SYTL2, SYTL3, SYTL4, SYVN1, SZRD1, SZT2,
TAAR5, TAB1, TAB2, TAB3, TACC1, TACC2, TACC3, TACO1, TACSTD2, TADA1, TADA2B, TADA3, TAF1, TAF10, TAF12, TAF13, TAF15, TAF1A, TAF1B, TAF1C, TAF1L, TAF2, TAF3, TAF4, TAF4B,
TAF5, TAF5L, TAF6, TAF6L, TAF7, TAF8, TAF9, TAF9B, TAFAZZIN, TAGAP, TAGLN, TAGLN2, TAGLN3, TAL1, TALDO1, TAMM41, TANC1, TANGO2, TANGO6, TANK, TAOK1, TAOK2, TAOK3, TAP1, TAP2,
TAPBP, TAPBPL, TAPT1, TARBP1, TARBP2, TARDBP, TARS1, TARS2, TARS3, TAS2R14, TAS2R40, TASOR, TASOR2, TASP1, TAT, TATDN1, TATDN3, TAX1BP1, TAX1BP3, TBATA, TBC1D1, TBC1D10A, TBC1D10B, TBC1D10C, TBC1D13,
TBC1D14, TBC1D15, TBC1D17, TBC1D2, TBC1D20, TBC1D22A, TBC1D22B, TBC1D23, TBC1D24, TBC1D25, TBC1D2B, TBC1D31, TBC1D32, TBC1D5, TBC1D8B, TBC1D9, TBC1D9B, TBCA, TBCB, TBCC, TBCCD1, TBCD, TBCE, TBCEL, TBCK,
TBK1, TBL1X, TBL1XR1, TBL1Y, TBL2, TBL3, TBP, TBPL1, TBPL2, TBR1, TBX2, TBX21, TBX3, TBXAS1, TC2N, TCAF1, TCAF2, TCEA1, TCEA2, TCEA3, TCEAL1, TCEAL2, TCEAL3, TCEAL5, TCEAL6,
TCEAL9, TCEANC2, TCERG1, TCERG1L, TCF20, TCF25, TCF4, TCF7, TCF7L1, TCF7L2, TCFL5, TCHH, TCHP, TCIRG1, TCL1A, TCOF1, TCP1, TCP10L, TCP11L1, TDO2, TDP1, TDP2, TDRD15, TDRD3, TDRD6,
TDRD7, TDRKH, TECPR1, TECR, TECTA, TEKT1, TEKT4, TELO2, TENM4, TENT4B, TENT5B, TENT5C, TEP1, TEPSIN, TERF1, TERF2, TERF2IP, TERT, TES, TESC, TESK2, TESPA1, TET1, TET2, TET3,
TEX10, TEX15, TEX2, TEX264, TEX35, TEX47, TEX9, TF, TFAM, TFAP4, TFB1M, TFCP2, TFCP2L1, TFDP1, TFDP2, TFE3, TFEB, TFEC, TFG, TFIP11, TFPT, TFRC, TGFB1, TGFB2, TGFBR1,
TGFBR2, TGFBR3, TGFBRAP1, TGM1, TGM3, TGM6, TGOLN2, TGS1, THADA, THAP11, THAP12, THAP3, THAP4, THBS1, THBS2, THBS3, THEM4, THEM6, THEMIS, THEMIS2, THG1L, THNSL1, THNSL2, THOC1, THOC2,
THOC3, THOC5, THOC6, THOC7, THOP1, THRAP3, THUMPD1, THUMPD3, THYN1, TIA1, TIAL1, TIAM1, TIAM2, TICAM2, TICRR, TIE1, TIGAR, TIGD2, TIGD5, TIMCC, TIMM10, TIMM10B, TIMM13, TIMM17B, TIMM21,
TIMM22, TIMM23B, TIMM29, TIMM44, TIMM50, TIMM8A, TIMM9, TIMMDC1, TINF2, TIPE2, TIPE3, TIPRL, TJAP1, TJP1, TK2, TKFC, TKT, TKTL1, TKTL2, TLE1, TLE2, TLE3, TLE4, TLE5, TLK1,
TLK2, TLL2, TLN1, TLN2, TLR1, TLR2, TLR3, TLR4, TLR5, TLR6, TLR7, TLR9, TM7SF2, TM9SF1, TM9SF2, TM9SF3, TM9SF4, TMA16, TMA7, TMBIM1, TMBIM6, TMC5, TMC6, TMC7, TMC8,
TMCC1, TMCC2, TMCC3, TMCO1, TMCO4, TMCO6, TMED1, TMED10, TMED2, TMED3, TMED4, TMED5, TMED8, TMED9, TMEM102, TMEM106B, TMEM109, TMEM11, TMEM115, TMEM126A, TMEM126B, TMEM131, TMEM132A, TMEM134, TMEM141,
TMEM143, TMEM14C, TMEM150B, TMEM160, TMEM161A, TMEM165, TMEM167B, TMEM168, TMEM177, TMEM179B, TMEM184C, TMEM192, TMEM201, TMEM205, TMEM208, TMEM209, TMEM214, TMEM222, TMEM223, TMEM230, TMEM236, TMEM243, TMEM245, TMEM254, TMEM256,
TMEM259, TMEM263, TMEM33, TMEM35B, TMEM41A, TMEM41B, TMEM43, TMEM50A, TMEM63A, TMEM63B, TMEM65, TMEM68, TMEM70, TMEM87A, TMEM87B, TMEM97, TMF1, TMIGD2, TMLHE, TMOD1, TMOD2, TMOD3, TMPO, TMPPE, TMPRSS13,
TMSB10, TMSB4X, TMT1A, TMTC3, TMTC4, TMUB1, TMUB2, TMX1, TMX2, TMX3, TMX4, TNC, TNF, TNFAIP2, TNFAIP3, TNFAIP8, TNFRSF13C, TNFRSF1B, TNFRSF6B, TNFSF14, TNIK, TNIP1, TNIP2, TNK2, TNKS,
TNKS2, TNNC2, TNNI2, TNNI3, TNNI3K, TNNT1, TNPO1, TNPO2, TNPO3, TNRC18, TNRC6A, TNRC6B, TNRC6C, TNS3, TNS4, TNXB, TOE1, TOGARAM1, TOLLIP, TOM1, TOM1L1, TOM1L2, TOMM20, TOMM22, TOMM34,
TOMM40, TOMM40L, TOMM5, TOMM7, TOMM70, TOP1, TOP1MT, TOP2A, TOP2B, TOP3B, TOP6BL, TOPAZ1, TOR1A, TOR1AIP1, TOR1AIP2, TOR1B, TOR2A, TOR3A, TOR4A, TOX, TOX2, TOX3, TOX4, TP53BP1, TP53BP2,
TP53I11, TP53I3, TP53RK, TP63, TPBG, TPCN1, TPD52, TPD52L2, TPI1, TPK1, TPM1, TPM2, TPM4, TPMT, TPP1, TPP2, TPPP, TPR, TPRG1L, TPRKB, TPST2, TPT1, TPTE, TRA2A, TRA2B,
TRABD, TRADD, TRAF1, TRAF2, TRAF3, TRAF3IP2, TRAF3IP3, TRAF5, TRAF6, TRAF7, TRAFD1, TRAM1, TRANK1, TRAP1, TRAPPC1, TRAPPC10, TRAPPC11, TRAPPC12, TRAPPC13, TRAPPC14, TRAPPC2, TRAPPC2L, TRAPPC3, TRAPPC4, TRAPPC5,
TRAPPC6A, TRAPPC6B, TRAPPC8, TRAPPC9, TRAT1, TREML1, TRERF1, TRIM11, TRIM13, TRIM14, TRIM21, TRIM22, TRIM24, TRIM25, TRIM26, TRIM27, TRIM28, TRIM29, TRIM3, TRIM31, TRIM32, TRIM33, TRIM38, TRIM4, TRIM41,
TRIM45, TRIM47, TRIM5, TRIM51, TRIM56, TRIM59, TRIM6, TRIM65, TRIM66, TRIM69, TRIO, TRIOBP, TRIP10, TRIP11, TRIP12, TRIP4, TRIR, TRMT1, TRMT10C, TRMT11, TRMT112, TRMT13, TRMT1L, TRMT2A, TRMT2B,
TRMT5, TRMT6, TRMT61A, TRMT61B, TRMU, TRNAU1AP, TRNT1, TRO, TRPC4AP, TRPC5, TRPM2, TRPM6, TRPM7, TRPM8, TRPT1, TRPV2, TRRAP, TRUB1, TSBP1, TSC1, TSC2, TSC22D1, TSC22D2, TSC22D3, TSC22D4,
TSEN15, TSEN2, TSEN34, TSEN54, TSFM, TSG101, TSLIG1, TSLIG2, TSLIG3A, TSLIG3B, TSLIG3C, TSN, TSNAX, TSNAXIP1, TSPAN14, TSPEAR, TSPO, TSPYL1, TSPYL2, TSR1, TSR2, TSR3, TSSC4, TSSK3, TSSK4,
TST, TSTD1, TTBK1, TTBK2, TTC1, TTC12, TTC14, TTC19, TTC23, TTC27, TTC3, TTC33, TTC38, TTC39B, TTC39C, TTC4, TTC5, TTC7A, TTC7B, TTC8, TTC9, TTC9C, TTF1, TTF2, TTI1,
TTI2, TTLL12, TTLL6, TTLL7, TTN, TTPAL, TTR, TUB, TUBA1A, TUBA1B, TUBA1C, TUBA3C, TUBA3D, TUBA3E, TUBA4A, TUBA8, TUBAL3, TUBB, TUBB1, TUBB2A, TUBB2B, TUBB3, TUBB4A, TUBB4B, TUBB6,
TUBB8, TUBG1, TUBG2, TUBGCP2, TUBGCP3, TUBGCP4, TUBGCP5, TUBGCP6, TUFM, TUT1, TUT4, TUT7, TWF1, TWF2, TWIST1, TWIST2, TXK, TXLNA, TXLNB, TXLNG, TXN, TXN2, TXNDC12, TXNDC15, TXNDC17,
TXNDC5, TXNDC8, TXNDC9, TXNIP, TXNL1, TXNL4A, TXNL4B, TXNRD1, TYK2, TYMP, TYMSOS, TYROBP, TYW1, TYW3, TYW5, U2AF1, U2AF1L4, U2AF2, U2SURP, UACA, UAP1, UAP1L1, UBA1, UBA2, UBA3,
UBA5, UBA52, UBA6, UBA7, UBAC1, UBAC2, UBAP1, UBAP2, UBAP2L, UBASH3A, UBASH3B, UBB, UBC, UBE2A, UBE2B, UBE2C, UBE2D1, UBE2D2, UBE2D3, UBE2D4, UBE2E1, UBE2E2, UBE2E3, UBE2F, UBE2G1,
UBE2H, UBE2I, UBE2J1, UBE2K, UBE2L3, UBE2L6, UBE2M, UBE2N, UBE2NL, UBE2O, UBE2Q1, UBE2Q2, UBE2R2, UBE2V1, UBE2V2, UBE2W, UBE2Z, UBE3A, UBE3B, UBE3C, UBE4A, UBE4B, UBFD1, UBIAD1, UBL3,
UBL4A, UBL5, UBL7, UBLCP1, UBN1, UBP1, UBQLN1, UBQLN2, UBQLN4, UBR1, UBR2, UBR3, UBR4, UBR5, UBR7, UBTF, UBXN1, UBXN2A, UBXN4, UBXN6, UBXN7, UCHL3, UCHL5, UCK1, UCKL1,
UEVLD, UFC1, UFD1, UFL1, UFM1, UFSP2, UGDH, UGGT1, UGGT2, UGP2, UGT2A1, UHRF2, UIMC1, ULK2, ULK3, UMPS, UNC119, UNC119B, UNC13C, UNC13D, UNC45A, UNC5B, UNG, UNK, UNKL,
UPF1, UPF2, UPF3A, UPF3B, UPK3B, UPP1, UPRT, UQCC1, UQCC2, UQCC3, UQCC4, UQCC5, UQCR10, UQCR11, UQCRB, UQCRC1, UQCRC2, UQCRFS1, UQCRH, UQCRQ, URB1, URB2, URGCP, URI1, URM1,
UROD, UROS, USE1, USF1, USF2, USH1C, USH2A, USO1, USP10, USP11, USP12, USP13, USP14, USP15, USP16, USP19, USP20, USP22, USP24, USP25, USP26, USP28, USP3, USP30, USP32,
USP34, USP36, USP38, USP39, USP4, USP47, USP48, USP5, USP7, USP8, USP9X, USP9Y, UTP11, UTP14A, UTP14C, UTP15, UTP18, UTP20, UTP23, UTP25, UTP3, UTP4, UTP6, UTRN, UTY,
UVRAG, UVSSA, UXS1, UXT, VAC14, VAMP1, VAMP2, VAMP3, VAMP4, VAMP5, VAMP7, VAMP8, VAPA, VAPB, VARS1, VARS2, VASN, VASP, VAT1, VAT1L, VAV1, VAV2, VAV3, VBP1, VCAN,
VCF1, VCL, VCP, VCPIP1, VDAC1, VDAC2, VDAC3, VEZF1, VHL, VIM, VIPAS39, VIRMA, VKORC1L1, VMA12, VMA21, VMA22, VMAC, VMP1, VNN2, VPS13A, VPS13B, VPS13C, VPS13D, VPS16, VPS18,
VPS25, VPS26A, VPS26B, VPS26C, VPS28, VPS29, VPS33A, VPS33B, VPS35, VPS35L, VPS36, VPS37A, VPS37B, VPS39, VPS41, VPS45, VPS4A, VPS4B, VPS50, VPS51, VPS52, VPS53, VPS54, VPS72, VPS8,
VRK1, VRK3, VSIG8, VSIR, VSTM4, VTA1, VTI1A, VTI1B, VWA2, VWA3A, VWA5A, VWA5B1, VWA8, VWF, WAC, WAPL, WARS1, WARS2, WAS, WASF2, WASF3, WASH4P, WASHC2A, WASHC3, WASHC4,
WASHC5, WASL, WBP1, WBP11, WBP2, WBP4, WDFY1, WDFY2, WDFY3, WDFY4, WDHD1, WDR1, WDR11, WDR12, WDR13, WDR17, WDR18, WDR19, WDR20, WDR24, WDR25, WDR26, WDR27, WDR3, WDR33,
WDR35, WDR36, WDR37, WDR4, WDR41, WDR43, WDR44, WDR45, WDR45B, WDR46, WDR47, WDR48, WDR5, WDR55, WDR59, WDR6, WDR64, WDR7, WDR70, WDR72, WDR74, WDR75, WDR77, WDR81, WDR82,
WDR83, WDR87, WDR89, WDR91, WDSUB1, WDTC1, WEE1, WEE2, WFS1, WHR1, WIPF1, WIPI1, WIPI2, WIZ, WNK1, WNK2, WNK3, WNK4, WNT16, WNT8B, WRAP53, WRAP73, WRN, WRNIP1, WSCD1,
WT1, WTAP, WWC3, WWP1, WWP2, XAB2, XAF1, XIAP, XIRP1, XIRP2, XPA, XPC, XPNPEP1, XPNPEP3, XPO4, XPO5, XPO6, XPO7, XPOT, XRCC1, XRCC4, XRCC5, XRCC6, XRN1, XRN2,
XTBD1, YAF2, YARS1, YARS2, YBX1, YBX2, YBX3, YDJC, YEATS2, YEATS4, YES1, YIF1A, YIF1B, YIPF3, YIPF4, YIPF5, YJU2, YJU2B, YKT6, YLPM1, YME1L1, YPEL5, YRDC, YTHDC1, YTHDC2,
YTHDF1, YTHDF2, YWHAB, YWHAE, YWHAG, YWHAH, YWHAQ, YWHAZ, YY1, YY1AP1, YY2, ZAP70, ZBBX, ZBED1, ZBED11, ZBED4, ZBP1, ZBTB1, ZBTB11, ZBTB14, ZBTB17, ZBTB2, ZBTB21, ZBTB24, ZBTB25,
ZBTB33, ZBTB35, ZBTB38, ZBTB4, ZBTB43, ZBTB44, ZBTB47, ZBTB48, ZBTB49, ZBTB6, ZBTB7A, ZBTB7B, ZBTB8A, ZBTB9, ZC2HC1C, ZC3H10, ZC3H11A, ZC3H12A, ZC3H12C, ZC3H12D, ZC3H13, ZC3H14, ZC3H15, ZC3H18, ZC3H3,
ZC3H4, ZC3H6, ZC3H7A, ZC3H7B, ZC3H8, ZC3HAV1, ZC3HAV1L, ZC3HC1, ZC4H2, ZCCHC10, ZCCHC12, ZCCHC17, ZCCHC7, ZCCHC8, ZCCHC9, ZDHHC13, ZDHHC17, ZDHHC18, ZDHHC20, ZDHHC24, ZDHHC5, ZDHHC6, ZEB1, ZEB2, ZER1,
ZFAND1, ZFAND2B, ZFAT, ZFC3H1, ZFHX2, ZFHX3, ZFP1, ZFP14, ZFP2, ZFP28, ZFP36, ZFP36L2, ZFP42, ZFP62, ZFP64, ZFP90, ZFP91, ZFPL1, ZFPM1, ZFR, ZFTRAF1, ZFX, ZFY, ZFYVE16, ZFYVE19,
ZFYVE26, ZFYVE27, ZFYVE28, ZGPAT, ZGRF1, ZHX1, ZHX2, ZHX3, ZIC2, ZIM3, ZKSCAN1, ZKSCAN2, ZKSCAN4, ZKSCAN5, ZKSCAN7, ZKSCAN8, ZMAT2, ZMAT3, ZMIZ1, ZMIZ2, ZMPSTE24, ZMYM1, ZMYM2, ZMYM3, ZMYM4,
ZMYM5, ZMYND11, ZMYND8, ZNF100, ZNF101, ZNF106, ZNF107, ZNF117, ZNF124, ZNF135, ZNF136, ZNF138, ZNF14, ZNF141, ZNF142, ZNF143, ZNF148, ZNF155, ZNF16, ZNF160, ZNF174, ZNF175, ZNF177, ZNF18, ZNF181,
ZNF182, ZNF184, ZNF185, ZNF189, ZNF195, ZNF197, ZNF202, ZNF207, ZNF208, ZNF217, ZNF22, ZNF221, ZNF222, ZNF223, ZNF226, ZNF227, ZNF229, ZNF23, ZNF233, ZNF235, ZNF236, ZNF24, ZNF248, ZNF25, ZNF254,
ZNF257, ZNF263, ZNF264, ZNF266, ZNF267, ZNF268, ZNF273, ZNF276, ZNF28, ZNF280C, ZNF281, ZNF284, ZNF286A, ZNF287, ZNF292, ZNF300, ZNF311, ZNF317, ZNF318, ZNF319, ZNF320, ZNF322, ZNF324, ZNF326, ZNF331,
ZNF33A, ZNF34, ZNF343, ZNF346, ZNF347, ZNF35, ZNF354A, ZNF354B, ZNF354C, ZNF362, ZNF367, ZNF384, ZNF391, ZNF394, ZNF396, ZNF397, ZNF407, ZNF408, ZNF41, ZNF414, ZNF415, ZNF417, ZNF420, ZNF428, ZNF429,
ZNF43, ZNF430, ZNF431, ZNF433, ZNF438, ZNF44, ZNF442, ZNF443, ZNF444, ZNF449, ZNF45, ZNF451, ZNF454, ZNF460, ZNF462, ZNF468, ZNF471, ZNF473, ZNF479, ZNF48, ZNF480, ZNF483, ZNF484, ZNF485, ZNF491,
ZNF492, ZNF493, ZNF501, ZNF502, ZNF506, ZNF507, ZNF510, ZNF511, ZNF512, ZNF512B, ZNF516, ZNF518B, ZNF519, ZNF525, ZNF526, ZNF527, ZNF528, ZNF529, ZNF530, ZNF532, ZNF534, ZNF536, ZNF540, ZNF546, ZNF554,
ZNF557, ZNF560, ZNF565, ZNF567, ZNF568, ZNF570, ZNF571, ZNF572, ZNF573, ZNF574, ZNF579, ZNF581, ZNF585A, ZNF587, ZNF592, ZNF593, ZNF594, ZNF597, ZNF598, ZNF599, ZNF600, ZNF605, ZNF606, ZNF607, ZNF609,
ZNF611, ZNF615, ZNF616, ZNF619, ZNF621, ZNF622, ZNF624, ZNF626, ZNF627, ZNF629, ZNF630, ZNF638, ZNF639, ZNF644, ZNF646, ZNF652, ZNF654, ZNF658, ZNF66, ZNF660, ZNF665, ZNF667, ZNF668, ZNF669, ZNF670,
ZNF671, ZNF672, ZNF675, ZNF676, ZNF677, ZNF678, ZNF680, ZNF681, ZNF682, ZNF687, ZNF689, ZNF69, ZNF691, ZNF692, ZNF695, ZNF696, ZNF699, ZNF7, ZNF70, ZNF701, ZNF706, ZNF708, ZNF709, ZNF709P, ZNF711,
ZNF713, ZNF714, ZNF716, ZNF721, ZNF724, ZNF726, ZNF730, ZNF732, ZNF736, ZNF74, ZNF740, ZNF749, ZNF75D, ZNF76, ZNF765, ZNF766, ZNF768, ZNF774, ZNF777, ZNF781, ZNF782, ZNF783, ZNF784, ZNF787, ZNF79,
ZNF790, ZNF791, ZNF8, ZNF800, ZNF805, ZNF808, ZNF813, ZNF816, ZNF823, ZNF827, ZNF83, ZNF830, ZNF831, ZNF836, ZNF841, ZNF845, ZNF85, ZNF852, ZNF860, ZNF862, ZNF879, ZNF880, ZNF90, ZNF91, ZNF92,
ZNF93, ZNF98, ZNFX1, ZNG1A, ZNG1E, ZNG1F, ZNHIT1, ZNHIT2, ZNHIT6, ZNRD2, ZNRF2, ZPR1, ZRANB2, ZRSR2, ZRSR2P1, ZSCAN12, ZSCAN16, ZSCAN18, ZSCAN2, ZSCAN20, ZSCAN21, ZSCAN22, ZSCAN25, ZSCAN29, ZSWIM8,
ZW10, ZYG11B, ZYX, ZZEF1, ZZZ3
